oculocutaneous albinism type IV
Homo sapiens, Alliance of Genome Resources disease annotations

An oculocutaneous albinism that has material basis in an autosomal recessive mutation of the SLC45A2 gene on chromosome 5p13.2.

Identifier: DOID:0070098
Synonyms: OCA4; oculocutaneous albinism type 4
Parent terms: is a Nonsyndromic Oculocutaneous Albinism
Evidence codes: IAGP association of genotype and phenotype

Associated genes (1):
- SLC45A2 (solute carrier family 45 member 2): implicated, IAGP PMID:14961451; IAGP
